Organism: Homo sapiens
Source: Probes & Drugs

Targets (4):
- BRD4 (bromodomain containing 4): biochemical pActivity 6.35
- PTK2B (protein tyrosine kinase 2 beta): biochemical pActivity 7.96; cellular pActivity 7.53
- PTK2 (protein tyrosine kinase 2): biochemical pActivity 8.82; cellular pActivity 9.06
- AURKA (aurora kinase A): biochemical pActivity 6.61

Compound: PF-431396
